# astrocyte activation

Organism: Danio rerio
Source: ZFIN single-gene phenotypes, by affected structure or process
Aspect: biological process

A change in morphology and behavior of an astrocyte resulting from exposure to a cytokine, chemokine, cellular ligand, or soluble factor.

Genes whose perturbation gives this phenotype (11):
- unm_t30846: (quality) unm_t30846<t30846> (TU) ZDB-PUB-060606-1
- unm_t31474: (quality) unm_t31474<t31474> (TU) ZDB-PUB-060606-1
- unm_t31018: (quality) unm_t31018<t31018> (TU) ZDB-PUB-060606-1
- unm_t31476: (quality) unm_t31476<t31476> (TU) ZDB-PUB-060606-1
- unm_t31090: (quality) unm_t31090<t31090> (TU) ZDB-PUB-060606-1
- unm_t30791: (quality) unm_t30791<t30791> (TU) ZDB-PUB-060606-1
- unm_t31477: (quality) unm_t31477<t31477> (TU) ZDB-PUB-060606-1
- unm_t31017: (quality) unm_t31017<t31017> (TU) ZDB-PUB-060606-1
- unm_t31164: (quality) unm_t31164<t31164> (TU) ZDB-PUB-060606-1
- unm_t31019: (quality) unm_t31019<t31019> (TU) ZDB-PUB-060606-1
- unm_t30900: (quality) unm_t30900<t30900> (TU) ZDB-PUB-060606-1

Identifier: GO:0048143
Parent terms: is a glial cell activation; part of astrocyte development
